GO term: thiamine transmembrane transport
Species: Homo sapiens
Database: Gene Ontology annotations
Description: The process in which thiamine is transported across a membrane. Thiamine is vitamin B1, a water soluble vitamin present in fresh vegetables and meats, especially liver.
Identifier: GO:0071934
Synonyms: thiamin transmembrane transport; thiamine membrane transport; vitamin B1 transmembrane transport
Parent terms: is a thiamine transport; is a vitamin transmembrane transport; is a azole transmembrane transport; is a pyrimidine-containing compound transmembrane transport
Child terms with annotated genes: thiamine pyrophosphate transmembrane transport (2)
Aspect: biological process
Evidence codes: IDA direct assay; IEA electronic annotation; ISS sequence or structural similarity

Genes annotated directly (5):
- SLC19A2 (solute carrier family 19 member 2): involved in, ISS (has start location extracellular region; has end location cytoplasm; occurs in intestine); IEA
- SLC19A3 (solute carrier family 19 member 3): involved in, ISS (has start location extracellular region; has end location cytoplasm; occurs in intestine); IEA
- SLC22A1 (solute carrier family 22 member 1): involved in, IDA PMID:24961373; IDA PMID:35469921; IEA
- SLC22A2 (solute carrier family 22 member 2): involved in, IDA PMID:24961373; IEA
- SLC47A1 (solute carrier family 47 member 1): involved in, IEA

Further genes annotated to more specific terms (2):
- SLC25A19 (solute carrier family 25 member 19)
- SLC44A4 (solute carrier family 44 member 4)
